Organism: Homo sapiens
Source: Harmonizome dataset GeneRIF Biological Term Annotations
Set type: biological term
Association: gene-biological term associations from literature-supported statements describing functions of genes
Measurement: association by literature curation

Genes (1611):
MPZL1, LMNA, MMP12, SFTPB, PLEKHG4, PIK3CB, SERPINB3, CASP3, IFNW1, PRDX1, MCHR1, PKD2, PNPLA3, SLC11A1, MSH2, OPRM1, LY96, APC, GPX1, PML, ARRB1, MASP1, POLR1G, CYP3A4, ADA,
ADAM33, ENPP1, CDX2, APOA2, ECE2, APLN, DCD, TAS2R38, NUMB, ADRB1, TBX21, SYCP3, CDC73, CD44, MORF4L1, APOBEC3C, BOLL, SAMHD1, HFE, SST, SLC1A1, GP1BB, CYP24A1, SLC7A9, POU2AF1,
F8, SLC25A13, MIR499A, AKR1B10, HNRNPU, TBX19, PPP1R2, CD48, CYP2A6, FGA, ADRA2A, PTGDS, MIR222, MTR, CHIT1, IGF2BP3, GYPC, EDA, ALDH2, FCGR2A, RNASE3, MYLK, EZH2, BGLAP, SPP1,
ULBP3, DRD2, CHN1, MS4A2, PDGFRB, ZNF432, HLA-DPB1, RHO, SERPINA3, MAPT, TEK, DELEC1, CYP1A1, CHRNA3, CRH, OPN4, DAZ3, TP53BP1, LOX, BAP1, HTR2A, DNAJB6, BMP15, APOBEC3G, NPY,
GRIN1, ANKH, COL6A4P1, IDUA, EGLN1, RETN, UHRF1, HMOX1, F11, IDO1, ODC1, SF3B1, CYP2C9, RAET1L, CSF3R, DEFB1, NTRK3, NPC1, ATP2B1, BRAF, RET, EDN1, MUC1, KCNA5, IL2,
SLC6A3, CXCL8, HMBS, IGHE, FGFR1, CYP3A5, NRG1, KLLN, ADIPOR1, PADI4, WFDC2, TERC, CLCN1, DRD3, PPARGC1A, CCL11, TREM1, SOX2, HPSE, KLF9, CHRNB2, CSNK2A1, LRRC7, IRS2, HTR6,
FUT4, PDX1, CHRNA5, ZIC5, IKBKG, TACSTD2, PTPN21, MAPK1, CCL1, OLR1, SAT1, ICOS, CA2, GNE, HES1, SOX9, HSD17B3, C3, MOS, SORL1, KRT1, SIRT1, SFTPD, AHSP, BLM,
ATP7B, TNF, AGER, CD40, GGT1, SLC22A2, PRSS1, IGF1R, TNFSF9, MIR146B, GSTM1, SLC6A2, COL1A2, SLC22A12, SLC9A1, MSH6, FRZB, GRIN3A, RPA1, IL31, SETD2, SLC19A2, MC2R, AGMO, DPYD,
MAGEA3, NEUROD1, CTSK, RHD, TNFAIP3, TFAM, KLK7, MMUT, FUT3, CACNA1C, TIMP1, APOL1, LRRK2, INSL3, FBXO2, SCNN1A, BHLHE40, FCGR3A, GNAI1, IL4R, EEF2K, POMT2, RBBP8, SLC12A6, PAH,
HSD17B2, MIR31, CD1C, LORICRIN, INSIG2, SLC30A8, CYP1B1, SRD5A2, LCN2, HLA-B, SYN3, APP, GSTP1, LTC4S, IL7R, PANK2, SMARCA2, CYP2C19, GPR174, SCAP, SPTB, CCT3, KRIT1, KIF3A, ATP4A,
RNASEL, CPAP, SLCO1B1, PON2, LRAT, XRCC3, MRE11, CBS, PPP1R3B, RNF213, CST3, CD1D, CAV2, SMYD3, HBA2, SPTBN5, RAD50, IL11, MAOA, ANG, BSG, PON1, LUM, ABCF1, BRCA1,
TRIB3, TCF7L2, SERPINF1, GATA2, PTPRN, RORA, MIR433, GRK6, BUD13, IMPA2, MNS1, POU5F1, ABCG8, SLCO1A2, PPARA, ROR1, HDAC9, EIF2A, SFTPA1, GSK3B, PDCD1, PTPN22, GP9, TLR3, IDE,
JAG1, MIR196A1, NOS1, XPA, MDC1, CES2, ILF3, DISC1, SULT1A2, CTSW, SLC34A2, C5AR1, MTHFD1, PTPRD, SLC19A1, ADRB3, MSTN, TUBGCP6, CCL3, CNR1, TNFRSF8, MIRLET7B, IFNL4, ASIC1, PER2,
PIGA, IL6R, PLXNA2, COL3A1, GSTA4, RGS4, ANPEP, MICB, MGP, TPH2, THBS1, MTOR, SCGB1A1, LIPG, PPIA, EDAR, KLK2, PDCD10, EBI3, APOA5, PCA3, CSPG5, GNAS, UCP1, IVL,
DNMT3B, MIR21, EIF2S1, F10, KCNQ4, CDKN2B-AS1, RDH5, PKHD1, NBN, NPHS2, NOS2, ALAD, SPIB, IL4, IGF2, TAC1, DCDC2, EMILIN1, KNG1, NAT2, CYBA, KIAA1217, TNFSF12, AMELY, UCN,
CCNC, IDH2, CXCR3, PDYN, HOXA2, KDR, NOG, PGF, TFPI2, MICA, SPTA1, HTN1, CCL5, TNFRSF11B, RAB8A, CDKN2D, PPARD, BCKDHA, SOST, RELN, PRRT2, MUTYH, ZFHX3, MIR378A, HMGN1,
PRF1, STAR, PROP1, AQP4, TLR1, COL11A1, PRKCD, MLH1, MYBPC3, FBN1, CFH, BPIFA1, ABCC11, PIK3CD, AHRR, IRS1, FGFR4, SLPI, CAPN10, BUB1B, TMPRSS3, AIPL1, SFRP2, TPM1, HPGDS,
KCNJ11, ACVRL1, TFRC, AP2M1, ENDOG, MIR17HG, XCL2, MYCN, HP, MC4R, TP63, E2F3, EVC2, LYN, ANXA2, HTRA1, F7, ARID3B, COPA, FMR1, HLA-DRB1, IGFALS, ATL1, CFTR, RANGRF,
IL13, EPO, PTH, E2F6, PFN1, H2AX, CHEK2, MIR27A, ACAT1, TAGLN, SERPINB4, SLC12A3, MBP, CTCF, GAB2, ANKK1, APOB, RTN2, KRAS, DRD4, HEY2, CD14, ICAM1, REG4, MPZ,
CETP, ABO, ITGA9, CDKN2A-AS1, SLC8A1, MDM2, PDLIM5, MIR486-1, XBP1, CHGB, SLC22A5, GRM5, HSD3B1, C5, HAS1, ARRB2, ACP1, EXT2, IL23R, MMP8, PAX2, B3GAT1, HLA-DQB1, ADAM17, MTNR1B,
GATA5, ANXA5, TLR9, FTH1, RAD18, PIK3CA, HMGA2, CALR, PAPPA, ING4, ZIM2, CRYAA, ACHE, ABCC1, GBA1, CES1, SNAI1, SPAST, TIMP3, BATF, CALCA, UGT1A6, GNAS-AS1, APOH, MMP2,
P2RY12, ETV6, TFPI, HK2, GPR143, FANCC, SOCS3, FAS, REG1A, MYC, PTTG1, FASN, CD24, SGCG, SLC2A9, MS4A1, OAS1, CCND1, TTR, AFP, ABCC2, ADH1C, ABCC8, CD4, MITF,
SLC9A7, NSD1, GRN, S100A9, TERF1, PTCH1, HLA-DQA1, ORC6, CRYAB, NR0B2, INS, MEN1, HTR1B, NPPA, SLC3A1, TIMP4, CYP3A43, GUCY2D, CD36, PARP1, CCL2, UCHL1, NOTCH2, TRIM8, NOS3,
PTPN11, ATG16L1, SUZ12, RAET1E, SMN1, NFE2L2, PLG, ENPEP, FOXO3, VCAM1, JAK2, RECQL4, CHRNB4, LPL, CAV1, CTLA4, CEACAM1, PTGES, LPA, HPS5, PLA2G4A, SSX1, TANK, ALB, MBL2,
CYP2D6, HCK, ACKR1, SLCO1B3, CYP27B1, CCR6, DMD, ESR2, SIGMAR1, KRT6A, FLT3, MEG3, FXN, MUC16, TACR1, CEP290, ADRB2, GFPT2, MLH3, CYP17A1, PGR, SELENOP, TNFRSF6B, MYOC, IL9,
TF, UGT2B17, F5, ZIC2, GALE, LGI2, ACTN3, RAB22A, IGHV4-34, KLF11, GAD1, GTF2H5, NTRK1, NRIP1, DEFA1, F2RL1, CFHR4, ADIPOQ, BRCA2, BEST3, KCNH2, IL5, GAS6, EXT1, ERG,
GRK2, CYP4A11, AVPR2, SLC10A1, ERBB2, OLFM4, NAMPT, CFHR5, AGTR2, ADH1B, PPARGC1B, SCN5A, MFN1, CALHM1, DEFB105B, NUP85, HNF1B, TARDBP, ACE2, MAPK3, INVS, WIF1, SKP2, MIR106A, PTHLH,
LDLR, SLC47A1, CDKN1B, FBXW4, CD52, ABCC6, OTUB1, TAF15, ASCL1, WDFY2, ITGAM, NKX2-5, CCL4L2, AGAP1, ELN, MECP2, RBM12, FGF20, CXCL12, TSPO, S100B, NCR3, TNFSF11, TRO, NR1H2,
MATR3, BACE1, GSTO1, CD40LG, XRCC5, ITGB1, MIR125A, CLTRN, RIPK1, MAP2K4, RNF31, HIF1A, CSF3, TNFRSF13B, VAPA, PAX6, NOTCH4, SERPINH1, IL33R, MSRA, ABCA3, PRNP, FEN1, SLCO2B1, SLC22A17,
KIR2DS2, PGAM4, FGF10, PARK7, CYP2W1, ETS1, CD3G, DBP, VHL, HOXA13, PCNA, IL1B, SLC2A1, DOCK9, AFF2, OAS3, TOP2A, PLA2G7, BAK1, ACAN, TLR7, TOP1, TERF2, FKBP5, FCRLA,
CD74, EGLN3, CYP2A13, HLA-G, SLC15A1, CILP, CALCRL, CPT1B, ELANE, LEPQTL1, CLCN5, EGFR, TRADD, ANP32CP, FUS, LIPC, IL21R, GALT, CTAG1B, DSP, PBRM1, TNFRSF17, HERC2, MIR155, NPAS2,
CERKL, PILRA, GOPC, SERPINC1, HEXB, MAOB, GSTZ1, GDNF, BCHE, FSTL3, ADAM12, APOBEC3A, RPE65, APOD, XPC, LACRT, SLC12A7, SERPINA5, BCL6, PTPN1, EHD2, GLB1, LGALS3, AGTR1, MSR1,
CDK5R1, CPT1A, SMAD5, CASR, EPHX1, ATP2A1, MECOM, NPBWR1, SOD2, HOXA11, MST1, THBS2, FOLH1, GLRX5, HLA-F, MED12, SULT1A1, APCS, LRP1, EPAS1, PCBP2, F2, OTX2, DARS2, CLOCK,
RPS7, RUNX1, TNFSF10, RPGR, AMN, CMA1, NR1I2, FN1, GRK4, RBP4, DYSF, STX1A, AKR1C3, IFNLR1, PROCR, NCAM1, CAGE1, KIR2DL4, IMPDH1, NFYA, LGMN, ORM1, PDE4D, CX3CR1, ABCE1,
LRP2, GNAO1, RASSF3, SSBP2, RFXAP, CTTN, ABCG2, TGFB3, TLR2, TLR4, CLEC16A, RYR3, HOXC9, GAD2, CBX3, VDR, USH2A, ERCC8, IRF1, KIT, ECE1, MEIS1, IL1RN, TNNT1, TGFA,
SCN8A, CLCNKB, DBH, CYP11A1, HSD17B10, KLHL7, MIR205, AGT, JAZF1, F9, PTX3, SOD3, RAC2, ESR1, BTN2A1, TRPC6, TNFRSF11A, TNNI3, AREG, TNFSF15, SLC22A9, KRT8, EMD, PQBP1, GCH1,
CCL3L1, WWOX, AHR, ANK1, GH1, CDKN2A, ADH4, ENO1, FST, NTRK2, LMAN1, MFRP, DAOA-AS1, CYSLTR1, NOTCH3, SPG11, FPR1, NME3, IGFBP1, INSR, ROBO3, ADRA1D, ADD3, MLYCD, FCN3,
CCNB2, PRPF31, NOTCH1, FCN2, SFRP1, DUSP4, JAK3, SMAD4, GJB6, PIM1, MFN2, MMP9, FHIT, AICDA, ACE, UCP3, IRF5, TG, PRKN, TACR2, MUC4, FGF1, AR, MIR708, CD46,
PER3, KMT2C, APOA1, FTL, HOXB13, TGFBR3, SLC1A2, CYP2J2, IRF3, RHCE, VCP, ACRBP, WNK1, PCSK7, FLG, SNRNP200, XRCC1, MET, FSIP1, ADRA1A, IGFBP3, KLK3, RYR2, CLPTM1L, IL10,
SLC26A4, CDK4, FKTN, COL1A1, GP1BA, DEFA3, KCNJ5, TP73, APOE, AHSG, AP1S2, KCNJ8, ISG15, DMRT1, CFLAR, HSF1, MUC5B, SHBG, CRELD1, GNRHR, FTO, GPT, NOD2, ADIPOR2, NLRP3,
COMMD1, NLGN3, FCER2, LEPR, CASP10, HBB, GCK, KIF6, BEST1, ALPG, COL26A1, DEFB103A, OPRK1, ABCA2, FCGR3B, DKK1, OXT, FGG, ABL1, NRCAM, CD80, ABHD6, CRB1, HLA-E, CD209,
HSD11B2, ACD, OPA1, CHRNB3, ANGPT1, MYOCD, ADRA2C, ENO2, ESRRG, EVL, U2AF2, CCNE1, BDNF, EGF, DAZ2, FURIN, FOXP2, IL1R1, KIR3DL1, MYH7, CXCR4, USP40, FDPS, SLC4A1, GARS1,
HECW1, PRL, PGC, LMNB2, HGF, GHR, SHH, MIR204, MYH14, MKI67, WFS1, IFNA2, SLC33A1, FAAH, NTF3, ADCY3, GABRG2, APOC3, SIRT2, E2F1, LTF, MIR199B, NFKB1, MTTP, ATP13A2,
CASP8, ACADS, SCN3A, ZPR1, CHRNA7, SCN10A, DRD1, CTNNA1, LHCGR, TXN, KLRK1, DDAH2, TUBB3, ALCAM, NCOA3, CLDN7, TNFSF4, NEWENTRY, FADS1, AKT1, HSPA8, TECPR1, PPP1R3A, CYP11B2, MPO,
HIF1AN, IL16, YAP1, FABP4, TXNIP, RAD51C, HLA-A, CD86, ALOX5AP, IGFBP2, NAIP, ABCA4, FGF2, RARG, NOS1AP, UBXN1, DSG2, MC3R, IL6, SLC16A2, HTR1A, SEMA6B, VAV3, VEGFA, ABCB1,
MAPK14, DNM2, GHRL, PCSK9, MMP7, GATA3, ABCC4, PSMB8, DLGAP5, SEPTIN9, SPDEF, LDLRAP1, IL5RA, KRT10, FSHR, COMT, SLC12A1, STIP1, NQO1, MTHFR, SH3PXD2A, TIMP2, ALK, FOXP3, ADAR,
AMPD1, DEPP1, GJB2, IGF1, TPMT, GINS3, KIR2DL3, FGFR2, SLC45A2, LIPA, PPBP, OGG1, DNM1L, CUL3, ABCA1, LBP, XRCC4, GALNS, CRHR1, BID, RRP9, TPH1, SNCA, SVIL, RPSA,
GRID2, SRSF1, CAMP, MAFG, LOXL1, PEG3, ADM, IRAK1, MIR200C, CDKN1A, CXCL1, HTR3A, ABCF2, ERCC2, LINGO2, TNFSF13, MEFV, CX3CL1, CRP, LIPH, CAT, SCD, PTK2B, OCRL, SRC,
TINF2, TFE3, BMPR1A, PAPOLA, CEACAM6, NFE2, TNFRSF1A, NFATC2, CCM2, HNRNPH3, FASLG, GRB10, GPC3, AIP, KDM5C, AMH, COL12A1, ADAMTS1, CCNB1, GBP1, SOD1, IDS, DUSP1, AKR1B1, HMGB1,
ACTG2, SPINK1, DAZ1, POLG, GATA1, F3, ATXN1, PCOLCE, STX6, CPA4, HMGCR, NPPB, MRPS30, GDF9, ANOS1, VWF, MYB, PDE11A, GP2, CD28, CDH1, HAVCR1, MIR217, CDC42, DIO2,
DVL1, PLCB2, ANO5, YBX1, SP1, ERCC1, CCL4, HNF1A, ISCU, DAZ4, NEUROG3, IRGM, IRF8, NF2, COL7A1, MLXIPL, TMEM132D, HSPB1, ALDOB, G6PD, FADS2, ERCC4, TAX1BP1, ENG, SPINT2,
ANGPTL3, NR4A2, PLCE1, SLC46A1, GRIA2, SMAD7, SENP5, SMUG1, LRP6, CCR5, SIX2, HOTAIR, NCR1, FGB, PNMT, CTNNB1, CT45A1, SLC6A4, DAXX, P3H2, BMP4, SRD5A1, DNASE1, IL32, ARMS2,
SMN2, ELAC2, SERPINA9, KCNJ15, PIK3R1, MIR146A, PPM1D, PKD1L3, IFNGR1, EPOR, UGT1A1, PIN1, GKN3P, ANGPTL4, GABRA1, NOD1, CD38, DKK3, VEGFD, GAA, SALL2, RAD51, IL1A, FOXL2, CEBPB,
CDH13, POMC, BMPR2, TRIM26, MMP3, SIK2, CYP1A2, PINK1, BAX, VGF, C9orf72, FGL2, IL18, ATM, RTN4, ATXN8OS, CTAG2, MIR125B2, RUNX2, ELAVL2, GATA4, UGT1A7, HLA-C, MIR125B1, LGALS13,
STAT5B, PDPN, TNFRSF1B, TCN2, FLT1, APEX1, ASNS, DEFB105A, SLC24A5, SELE, FABP2, CHD8, FUBP1, PGRMC1, EXO1, TCF4, RYR1, STAT3, ANGPT2, ARG2, SERPING1, LHX3, SNAI2, TRB, CYP2C8,
SERPINA1, IFITM5, PSMD4, PYY, B4GALT2, FOXC1, MGMT, ELOVL5, TYMS, XIAP, CHST6, RBM10, GFPT1, TPO, MIA, IL12B, SLC22A1, KCNQ3, PALB2, IL15, MIF, WRAP53, ITGB3, BIRC5, FFAR2,
CSF2, HPS4, ADRA2B, MIR196A2, SETMAR, KRT19, ERCC5, TUBB7P, GNB3, CDKN2B, CPNE1, IGH, GC, SEMA5A, ERCC3, PPP1R13L, TRAF3, TNFSF13B, MNX1, ADAM10, ARL15, MAP2K1, CD55, ATXN10, THBD,
TERT, WFDC1, UROD, IL17A, HJV, ENTPD6, CA9, MIR539, NTSR1, SEMA3A, KITLG, PRKDC, TIMD4, DYNLRB2, JUNB, L1TD1, DHDH, HSPA4, NFIA, HPS1, GDF15, IGF2R, F13A1, MMP13, ITGA5,
MC1R, HDAC1, GGCT, GABRA2, PMS2, CYP2E1, CD19, SREK1, HLCS, BCCIP, HBA1, RPL10, ADAMTS13, HNF4A, KLK15, MYH9, RHOA, TMPRSS2, RAD51D, DFFB, KCNQ1, PLAT, VKORC1, CTSD, SLC4A4,
IDH1, ZNF143, PBX1, KCNQ5, NCR2, PCDH15, NKX3-1, NANOG, SMPD1, LCAT, CCR2, IFNG, CTXN3, DPP4, PA2G4, NAT1, NR3C1, CBL, IMPDH2, KCND3, SNAPIN, SERPINI1, IRX4, ADD1, TFCP2,
PLAU, MIR423, SLC22A4, PDIA2, UGT2B7, MTM1, CRLF2, KLK4, TGFB1, CYP19A1, VIM, DOCK2, CYBB, LIN28B, MMEL1, ZAP70, POLH, FCGR2B, KL, LTA, IRF6, NR1H3, TP53, SYNE1, PTEN,
BRI3, FGF23, PEBP1, HRAS, DDX3X, TCP1, KRT18, MTRR, MEPE, SQSTM1, GJB1, BCL2, S100A7A, GRIN2B, MYD88, CLEC4M, GIPC1, BTBD9, YARS2, PROS1, PTGS2, RNLS, MASP2, SELP, MIR221,
HOXA9, GSTT1, TRPA1, DSC2, CEBPA, CYP2B6, PSMB9, CD59, OFD1, SET, CYP21A2, USP24, ELF3, LEP, HAMP, AEBP1, ARNT, TOMM40, PPARG, LCT, HTT, GLO1, COL15A1, MMP1, GAK,
KLF13, TSHR, RASSF1, CYCS, JTB, AKT2, KCNJ1, NEUROG1, DEFB104A, NRAS, REV1, BECN1, IFNL3, TNNT2, HAVCR2, NPY2R, CPSF1, SPRR2B, ACTN4, KRT16, IL10RB, SHC1, HTR2C, GSTA1, ALPL,
SERPINE1, RELB, NPM1, STRC, CP, S100A8, HOXA1, CTSS, RB1, SCN1A, ATRX

Gene set: among
